Organism: Homo sapiens
Source: miEAA, MNDR precursor

microRNAs (1):
- hsa-mir-30a

microRNA set: Glomerular disease
